Organism: Mus musculus
Source: miEAA, GO Annotations indirect mature

microRNAs (11):
mmu-let-7b-5p, mmu-miR-23a-3p, mmu-miR-27a-3p, mmu-miR-301b-3p, mmu-miR-3093-5p, mmu-miR-3102-3p, mmu-miR-340-5p, mmu-miR-467a-5p, mmu-miR-541-5p, mmu-miR-666-3p, mmu-miR-742-3p

microRNA set: spermatid differentiation (GO:0048515)
